Disease: ECTODERMAL DYSPLASIA/SHORT STATURE SYNDROME
Species: Rattus norvegicus
Database: Rat Genome Database disease ontology annotations
Identifier: DOID:9008992
Synonyms: ECTDS
Parent terms: is a ectodermal dysplasia; is a syndrome; is a Growth Disorders; is a Dwarfism
Evidence codes: ISO sequence orthology

Genes annotated directly (1):
- Grhl2 (grainyhead-like transcription factor 2): ISO from OMIM; ISO from ClinVar PMID:24033266
